childhood electroclinical syndrome
Xenopus tropicalis, Alliance of Genome Resources disease annotations

An electroclinical syndrome with onset in childhood between one and 12 years of age.

Identifier: DOID:0050704
Parent terms: is a absence epilepsy
Child terms with annotated genes: Lennox-Gastaut syndrome (2); childhood absence epilepsy (14); benign epilepsy with centrotemporal spikes (2)
Evidence codes: IEA electronic annotation

Associated genes (1):
- cacna1a (calcium channel, voltage-dependent, P/Q type, alpha 1A subunit): implicated via orthology, IEA based on Cacna1a (Mmu)

Further genes annotated to more specific terms (16):
cacna1h, cacng2, cacng3, dgkd, gabra1, gabrb3, gabrg2, glud1, grik1, hcn1, htr7, lgi4, mmp9.2, slc2a1, tbc1d24, tbc1d24.2
